Organism: Bos taurus
Source: Gene Ontology annotations
Aspect: molecular function
Evidence codes: IBA biological aspect of ancestor; IEA electronic annotation; ISS sequence or structural similarity

Genes annotated directly (4):
- KDM5A (lysine demethylase 5A): enables, IEA
- KDM5B (lysine demethylase 5B): enables, IEA; IBA
- KDM5C (lysine demethylase 5C): enables, IEA; IBA
- RIOX1 (ribosomal oxygenase 1): enables, ISS; IEA

GO term: histone H3K4me/H3K4me2/H3K4me3 demethylase activity
Catalysis of the removal of a methyl group from a tri, a di or a monomethyl-lysine residue at position 4 of the histone H3 protein. This is a dioxygenase reaction that is dependent on Fe(II) and 2-oxoglutarate.
Identifier: GO:0034647
Synonyms: histone demethylase activity (H3-K4-me3 specific); histone demethylase activity (H3-trimethyl-K4 specific); histone H3-tri/di/monomethyl-lysine-4 demethylase activity
Parent terms: is a 2-oxoglutarate-dependent dioxygenase activity; is a histone H3K4 demethylase activity
